Organism: Mus musculus
Source: MSigDB 2026.2.Mm, Mammalian Phenotype Ontology

Members (71):
- Zdhhc21 (zinc finger, DHHC domain containing 21)
- Eda (ectodysplasin-A)
- Mpzl3 (myelin protein zero-like 3)
- Tbrg1 (transforming growth factor beta regulated gene 1)
- Ctnnb1 (catenin beta 1)
- Plcd1 (phospholipase C, delta 1)
- Cst6 (cystatin E/M)
- Fign (fidgetin)
- Twist2 (twist basic helix-loop-helix transcription factor 2)
- Krt25 (keratin 25)
- Ncoa6 (nuclear receptor coactivator 6)
- Dsg4 (desmoglein 4)
- Krt10 (keratin 10)
- Elovl3 (ELOVL fatty acid elongase 3)
- Trp63 (transformation related protein 63)
- Gata5 (GATA binding protein 5)
- Braf (B-Raf proto-oncogene, serine/threonine kinase)
- Traf6 (TNF receptor-associated factor 6)
- Mpv17 (MpV17 mitochondrial inner membrane protein)
- Gnrhr (gonadotropin releasing hormone receptor)
- Hr (Hr, lysine demethylase and nuclear receptor corepressor)
- Rhbdf2 (rhomboid 5 homolog 2)
- Cbx7 (chromobox 7)
- Lmna (lamin A)
- Cbs (cystathionine beta-synthase)
- Edaradd (EDAR associated via death domain)
- Gjb6 (gap junction protein, beta 6)
- Cd109 (CD109 antigen)
- Awat1 (acyl-CoA wax alcohol acyltransferase 1)
- Awat2 (acyl-CoA wax alcohol acyltransferase 2)
- Ptch1 (patched 1)
- Scd2 (stearoyl-Coenzyme A desaturase 2)
- Tgfa (transforming growth factor alpha)
- Apc (APC, WNT signaling pathway regulator)
- Kiss1r (KISS1 receptor)
- Ercc2 (excision repair cross-complementing rodent repair deficiency, complementation group 2)
- Soat1 (sterol O-acyltransferase 1)
- Barx2 (BarH-like homeobox 2)
- Mab21l1 (mab-21-like 1)
- Hoxd13 (homeobox D13)
- Sgta (small glutamine-rich tetratricopeptide repeat (TPR)-containing, alpha)
- Kdm7a (lysine (K)-specific demethylase 7A)
- Lepr (leptin receptor)
- Scd1 (stearoyl-Coenzyme A desaturase 1)
- Nhlh2 (nescient helix loop helix 2)
- Far2 (fatty acyl CoA reductase 2)
- Kdm4c (lysine (K)-specific demethylase 4C)
- Ppp1r13l (protein phosphatase 1, regulatory subunit 13 like)
- Ctsl (cathepsin L)
- Hsd3b6 (hydroxy-delta-5-steroid dehydrogenase, 3 beta- and steroid delta-isomerase 6)
- Plin2 (perilipin 2)
- Gsdma3 (gasdermin A3)
- Sod1 (superoxide dismutase 1, soluble)
- Bmal1 (basic helix-loop-helix ARNT like 1)
- Sox21 (SRY (sex determining region Y)-box 21)
- Per2 (period circadian clock 2)
- Ppp2r5a (protein phosphatase 2, regulatory subunit B', alpha)
- Cers4 (ceramide synthase 4)
- Fa2h (fatty acid 2-hydroxylase)
- Adam17 (a disintegrin and metallopeptidase domain 17)
- Acer1 (alkaline ceramidase 1)
- Ash1l (ASH1 like histone lysine methyltransferase)
- Pex3 (peroxisomal biogenesis factor 3)
- Edar (ectodysplasin-A receptor)
- Sp6 (trans-acting transcription factor 6)
- Dlg4 (discs large MAGUK scaffold protein 4)
- Krt76 (keratin 76)
- Cidea (cell death-inducing DNA fragmentation factor, alpha subunit-like effector A)
- Tm9sf4 (transmembrane 9 superfamily member 4)
- Uaca (uveal autoantigen with coiled-coil domains and ankyrin repeats)
- Krt71 (keratin 71)

Set: MP_ABNORMAL_SEBACEOUS_GLAND_MORPHOLOGY
any structural anomaly of the holocrine glands that secrete sebum into the hair follicles or in hairless areas into ducts
Exact source: MP:0000647
